MYCLP1 (Homo sapiens): relations recorded in MSigDB transcription factor motif sets

MYCLP1 has its expression controlled by MEIS1; MYOD1; REPIN1; RFX1; TAL1; TCF3; TCF4; TFAP4.